Cell type: basal cell of epithelium of lobular bronchiole, lung
Species: Homo sapiens
Database: Human Reference Atlas ASCT+B tables
Located in: epithelium of bronchiole
Organ: lung

Gene markers (8):
EPCAM, KRT5, TSPAN1, NGFR, FXYD3, TP63, ELF3, CDH1

Protein markers (4):
- TP63 (tumor protein p63)
- TRPC6 (transient receptor potential cation channel subfamily C member 6)
- KRT5 (keratin 5)
- NGFR (nerve growth factor receptor)
